Organism: Nakaseomyces glabratus CBS 138
Source: Gene Ontology annotations
Aspect: biological process
Evidence codes: IEA electronic annotation

Genes annotated directly (1):
- CAGL0A00605g: acts upstream of or within, IEA

Further genes annotated to more specific terms (4):
- CAGL0D01826g
- CAGL0F01397g
- CAGL0H07535g
- GCN2 (serine/threonine-protein kinase GCN2)

GO term: negative regulation of G1/S transition of mitotic cell cycle
Any signaling pathway that decreases or inhibits the activity of a cell cycle cyclin-dependent protein kinase to modulate the switch from G1 phase to S phase of the mitotic cell cycle.
Identifier: GO:2000134
Parent terms: is a negative regulation of mitotic cell cycle phase transition; is a negative regulation of cell cycle G1/S phase transition; is a regulation of G1/S transition of mitotic cell cycle
Regulates: negatively regulates G1/S transition of mitotic cell cycle
Child terms with annotated genes: mitotic G1 cell size control checkpoint signaling (3); mitotic G1/S transition checkpoint signaling (2)
